Organism: Homo sapiens
Source: ChEA3 tissue library, retina
Content: genes co-expressed with the factor in samples of this tissue

Co-expressed genes (300):
APEX2, CENPB, PES1, BCL2L12, COASY, SLC35A2, TRIM28, PNKP, TRPC4AP, POLDIP2, TRABD, PSMA7, CCDC61, STX10, UNC45A, RAB34, BABAM1, EPHB4, BCAT2, TSPO, TST, PTPN1, SLC39A1, GRWD1, SYDE1,
HMG20B, TMEM102, MBD3, MVB12A, GEMIN4, U2AF2, AGPAT2, PTBP1, STRN4, SCO2, ITPA, NCLN, FPGS, RAB5IF, FAM174C, SEC13, WRAP53, SENP3, SIX5, SIRT6, PRPF31, SYMPK, SLC25A39, MRM1, COPG1,
PHF23, LMF2, ARFGAP1, TSEN34, ACSF2, TRAF4, AKT1S1, ZGPAT, OGFR, RGS19, SNRPA, RFXANK, PPP4C, PIH1D1, TLCD1, MCAT, ABHD17A, TRAF7, MCIDAS, RRP7A, TTLL12, GFER, GNB2, TMEM161A, PPP6R1,
SURF4, ICAM3, SLC52A2, CTU2, MAP3K11, TRMT2A, AP5B1, IFRD2, RPLP1, TRIP6, GIPC1, TLCD3A, ELOVL1, CYFIP1, PHB1, CTB-50L17.10, B9D2, SLC16A3, INPPL1, KIF1C, DDX28, CTU1, SPR, TMEM250, ECHS1,
PLEKHF1, SAE1, POLR2E, SLC35B2, BORCS8-MEF2B, SHKBP1, RRP1, ADISSP, FGD1, GMPPB, GFUS, ZNF324B, CCDC102A, SH3GL1, EMD, WDR46, RPS6KA4, TEN1, FZR1, PCNX3, NADK, STARD3, MLX, SLC10A3, GCDH,
CDK16, TRADD, RPS2, SLC25A10, RITA1, PPAN, MCU, EOLA2, DECR2, PSMB8, PIEZO1, ARHGEF18, DYNC2I2, TP53I13, UROD, APRT, CANT1, GALK1, CERS2, MED26, CCDC137, CSNK1G2, ZNF512B, TOR4A, RAD23A,
SLC38A12, PACSIN3, UNC93B1, PIGQ, DNM2, DAP, CHTF8, GPX1, TSSK6, IPO4, PSMD8, PSMD3, ADAT3, MID1IP1, TBC1D9B, MAPK12, NACC1, SLC2A4RG, RAVER1, ARPC4, JOSD2, MYDGF, SLC25A1, DDX54, GLA,
VCP, ZNF668, UBL4A, CHMP1A, CIB1, EDC4, TYK2, RPN1, DDA1, HOMER3, MAF1, MRPL12, CEBPB, DHX34, STT3A, SBF1, APEH, TSPAN4, RTEL1, CSNK1D, SKIC2, ACADVL, TMCO4, THAP11, YIPF2,
C19orf47, EIF4G1, NXT1, PRKCSH, NR2C2AP, NELFB, FLII, QPCTL, NSDHL, CDPF1, ZNF579, PGLS, PSMB4, HDAC10, MAPKAPK2, PKN1, RAB32, CAPN1, EFTUD2, ELK1, ABL1, PTPA, MGAT4B, ZNF837, ARHGEF1,
WDR4, XPO6, SMARCD2, FTSJ1, PIM3, ADSL, ADRM1, POLRMT, MRPS12, HGH1, RNPEPL1, TMEM187, PPM1F, TWF2, CA5BP1, SIRT7, NOL12, PLEC, PSMG1, SEPTIN9, CMC4, TIMM22, GATA2, SERTAD3, BAK1,
DDOST, ERCC2, ARHGDIA, MPG, TALDO1, IRAK1, AP2S1, COMMD5, SND1, RNPEP, MRPL37, MSRB1, HMGXB3, ZNF628, ANKRD52, FARSA, TUBGCP2, NOL6, DAPK3, BRI3, PPP1CA, PSMB10, DUS2, PLEKHH3, INO80E,
GMDS, FASTK, POLD1, BAHD1, SCAF1, IKBKG, KCNJ5-AS1, SLC25A5, RCC1L, LONP1, RHOG, MAP2K2, HAUS7, POFUT1, MRPS24, ELAC2, SLC39A7, POLR3H, DCAF15, PDCD2L, RAB5C, COLGALT1, ADAM15, GGN, MSN

Transcription factor: GMEB2 (glucocorticoid modulatory element binding protein 2)
